GO term: microtubule nucleation by spindle pole body
Species: Candida albicans SC5314
Database: Gene Ontology annotations
Description: The 'de novo' formation of a microtubule, mediated by the spindle pole body.
Identifier: GO:0051417
Synonyms: microtubule nucleation by SPB; SPB-mediated microtubule nucleation; spindle pole body-mediated microtubule nucleation
Parent terms: is a microtubule nucleation by microtubule organizing center
Aspect: biological process
Evidence codes: IEA electronic annotation; IPI physical interaction

Genes annotated directly (6):
- TUB4 (gamma-tubulin): acts upstream of or within, IPI PMID:27920216
- MZT1: acts upstream of or within, IPI PMID:27920216
- SPC97: acts upstream of or within, IPI PMID:27920216
- SPC98 (Spc98p): acts upstream of or within, IPI PMID:27920216
- SPC72: acts upstream of or within, IPI PMID:39757296
- STU2: acts upstream of or within, IPI PMID:39757296; IEA
